Organism: Schizosaccharomyces pombe
Source: PomBase single-locus phenotype annotations

Genes whose perturbation gives this phenotype (1):
- pap1 (DNA-binding transcription factor, oxidative stress-responsive Pap1/Caf3): pap1delta (deletion, Enzyme assay data) PMID:14503856

Phenotype: normal glutathione disulfide oxidoreductase activity
A molecular function phenotype in which the observed rate of a glutathione disulfide oxidoreductase activity is normal (i.e. indistinguishable from wild type).
Identifier: FYPO:0004123
Parent terms: is a normal catalytic activity
